Organism: Danio rerio
Source: Alliance of Genome Resources disease annotations
Further genes annotated only to more specific terms: 1809
Evidence codes: IEA electronic annotation

Associated genes (108):
- adra2a (adrenoceptor alpha 2A): marker via orthology, IEA based on Adra2a (Rno)
- adra2c (adrenoceptor alpha 2C): marker via orthology, IEA based on Adra2c (Rno)
- ank3a (ankyrin 3a): marker via orthology, IEA based on Ank3 (Rno)
- ank3b (ankyrin 3b): marker via orthology, IEA based on Ank3 (Rno)
- apoa4a (apolipoprotein A4 a): marker via orthology, IEA based on Apoa4 (Rno)
- apoa4b.1 (apolipoprotein A4 b, tandem duplicate 1): marker via orthology, IEA based on Apoa4 (Rno)
- apoa4b.2 (apolipoprotein A4 b, tandem duplicate 2): marker via orthology, IEA based on Apoa4 (Rno)
- apoea (apolipoprotein Ea): implicated via orthology, IEA based on APOE (Hsa) | marker via orthology, IEA based on Apoe (Rno)
- apoeb (apolipoprotein Eb): implicated via orthology, IEA based on APOE (Hsa) | marker via orthology, IEA based on Apoe (Rno)
- aqp9a (aquaporin 9a): implicated via orthology, IEA based on Aqp9 (Rno)
- aqp9b (aquaporin 9b): implicated via orthology, IEA based on Aqp9 (Rno)
- bdnf (brain derived neurotrophic factor): marker via orthology, IEA based on Bdnf (Rno)
- capn2a (calpain 2, (m/II) large subunit a): marker via orthology, IEA based on Capn2 (Rno)
- capn2b (calpain 2, (m/II) large subunit b): marker via orthology, IEA based on Capn2 (Rno)
- capn2l (calpain 2, (m/II) large subunit, like): marker via orthology, IEA based on Capn2 (Rno)
- cbl (Cbl proto-oncogene): marker via orthology, IEA based on Cbl (Rno)
- ccl35.2 (chemokine (C-C motif) ligand 35, duplicate 2): marker via orthology, IEA based on Ccl2 (Rno)
- ccl38.1 (chemokine (C-C motif) ligand 38, duplicate 1): marker via orthology, IEA based on Ccl2 (Rno)
- ccl38.6 (chemokine (C-C motif) ligand 38, duplicate 6): marker via orthology, IEA based on Ccl2 (Rno)
- cfl1 (cofilin 1): marker via orthology, IEA based on Cfl1 (Rno)
- chl1a (cell adhesion molecule L1 like a): implicated via orthology, IEA based on Chl1 (Rno)
- chl1b (cell adhesion molecule L1 like b): implicated via orthology, IEA based on Chl1 (Rno)
- chrna5 (cholinergic receptor, nicotinic, alpha 5): marker via orthology, IEA based on Chrna5 (Rno)
- ctss2.1 (cathepsin S, ortholog2, tandem duplicate 1): implicated via orthology, IEA based on Ctss (Rno)
- ctss2.2 (cathepsin S, ortholog 2, tandem duplicate 2): implicated via orthology, IEA based on Ctss (Rno)
- ctsz (cathepsin Z): marker via orthology, IEA based on Ctsz (Rno)
- dag1 (dystroglycan 1): marker via orthology, IEA based on Dag1 (Rno)
- drd1b (dopamine receptor D1b): marker via orthology, IEA based on Drd1 (Rno)
- drd2a (dopamine receptor D2a): marker via orthology, IEA based on Drd2 (Rno)
- drd2b (dopamine receptor D2b): marker via orthology, IEA based on Drd2 (Rno)
- dusp1 (dual specificity phosphatase 1): marker via orthology, IEA based on DUSP1 (Hsa)
- ephb2a (eph receptor B2a): marker via orthology, IEA based on Ephb2 (Rno)
- erbb2 (erb-b2 receptor tyrosine kinase 2): implicated via orthology, IEA based on Erbb2 (Rno)
- foxp3a (forkhead box P3a): marker via orthology, IEA based on Foxp3 (Rno)
- foxp3b (forkhead box P3b): marker via orthology, IEA based on Foxp3 (Rno)
- gh1 (growth hormone 1): implicated via orthology, IEA based on GH1 (Hsa)
- gstp1.1 (glutathione S-transferase pi 1.1): implicated via orthology, IEA based on GSTP1 (Hsa)
- gstp1.2 (glutathione S-transferase pi 1.2): implicated via orthology, IEA based on GSTP1 (Hsa)
- gstt1a (glutathione S-transferase theta 1a): implicated via orthology, IEA based on GSTT1 (Hsa)
- gstt1b (glutathione S-transferase theta 1b): implicated via orthology, IEA based on GSTT1 (Hsa)
- hhip (hedgehog interacting protein): marker via orthology, IEA based on Hhip (Rno)
- hsp90aa1.1 (heat shock protein 90 alpha family class A member 1, tandem duplicate 1): marker via orthology, IEA based on Hsp90aa1 (Rno)
- hsp90aa1.2 (heat shock protein 90 alpha family class A member 1, tandem duplicate 2): marker via orthology, IEA based on Hsp90aa1 (Rno)
- hspa5 (heat shock protein family A (Hsp70) member 5): marker via orthology, IEA based on Hspa5 (Rno)
- htr7a (5-hydroxytryptamine receptor 7a): marker via orthology, IEA based on Htr7 (Rno)
- ifnlr1 (interferon lambda receptor 1): implicated via orthology, IEA based on Il10ra (Rno)
- il10 (interleukin 10): implicated via orthology, IEA based on IL10 (Hsa), Il10 (Rno)
- il10ra (interleukin 10 receptor subunit alpha): implicated via orthology, IEA based on Il10ra (Rno)
- il1b (interleukin 1, beta): implicated via orthology, IEA based on Il1b (Rno)
- il6 (interleukin 6 (interferon, beta 2)): marker via orthology, IEA based on Il6 (Rno)
- il6r (interleukin 6 receptor): marker via orthology, IEA based on Il6r (Rno)
- irf5 (interferon regulatory factor 5): marker via orthology, IEA based on Irf5 (Rno)
- kcnb1 (potassium voltage-gated channel subfamily B member 1): marker via orthology, IEA based on Kcnb1 (Rno)
- kdr (kinase insert domain receptor (a type III receptor tyrosine kinase)): marker via orthology, IEA based on Kdr (Rno)
- l1camb (L1 cell adhesion molecule, paralog b): implicated via orthology, IEA based on L1cam (Rno)
- lectin (lectin): marker via orthology, IEA based on Reg3b (Rno)
- mmp20a (matrix metallopeptidase 20a (enamelysin)): marker via orthology, IEA based on Mmp7 (Rno)
- mmp30 (matrix metallopeptidase 30): marker via orthology, IEA based on Mmp3 (Rno)
- mt-nd1 (NADH dehydrogenase 1, mitochondrial): implicated via orthology, IEA based on MT-ND1 (Hsa)
- myh14 (myosin, heavy chain 14, non-muscle): implicated via orthology, IEA based on MYH14 (Hsa)
- nfatc1 (nuclear factor of activated T cells 1): marker via orthology, IEA based on Nfatc1 (Rno)
- ngfa (nerve growth factor a (beta polypeptide)): marker via orthology, IEA based on Ngf (Rno) | implicated via orthology, IEA based on NGF (Hsa), Ngf (Rno)
- ngfb (nerve growth factor b (beta polypeptide)): marker via orthology, IEA based on Ngf (Rno) | implicated via orthology, IEA based on NGF (Hsa), Ngf (Rno)
- ngfrb (nerve growth factor receptor b): marker via orthology, IEA based on Ngfr (Rno)
- nos1 (nitric oxide synthase 1 (neuronal)): implicated via orthology, IEA based on Nos1 (Rno)
- ntrk2a (neurotrophic tyrosine kinase, receptor, type 2a): marker via orthology, IEA based on Ntrk2 (Rno)
- nts (neurotensin): marker via orthology, IEA based on Nts (Rno)
- p2rx4a (purinergic receptor P2X, ligand-gated ion channel, 4a): marker via orthology, IEA based on P2rx4 (Rno)
- p2rx4b (purinergic receptor P2X, ligand-gated ion channel, 4b): marker via orthology, IEA based on P2rx4 (Rno)
- p2ry12 (purinergic receptor P2Y12): implicated via orthology, IEA based on P2ry12 (Rno)
- pde4ba (phosphodiesterase 4B, cAMP-specific a): implicated via orthology, IEA based on Pde4b (Rno)
- pde4bb (phosphodiesterase 4B, cAMP-specific b): implicated via orthology, IEA based on Pde4b (Rno)
- pde4d (phosphodiesterase 4D, cAMP-specific): marker via orthology, IEA based on Pde4d (Rno)
- plaua (plasminogen activator, urokinase a): marker via orthology, IEA based on Plau (Rno)
- plaub (plasminogen activator, urokinase b): marker via orthology, IEA based on Plau (Rno)
- pomca (proopiomelanocortin a): implicated via orthology, IEA based on Pomc (Rno)
- pomcb (proopiomelanocortin b): implicated via orthology, IEA based on Pomc (Rno)
- ptgs1 (prostaglandin-endoperoxide synthase 1): marker via orthology, IEA based on Ptgs1 (Rno)
- ptgs2a (prostaglandin-endoperoxide synthase 2a): marker via orthology, IEA based on PTGS2 (Hsa), Ptgs2 (Rno)
- ptgs2b (prostaglandin-endoperoxide synthase 2b): marker via orthology, IEA based on PTGS2 (Hsa), Ptgs2 (Rno)
- runx2a (RUNX family transcription factor 2a): marker via orthology, IEA based on Runx2 (Rno)
- serpinf1 (serpin peptidase inhibitor, clade F (alpha-2 antiplasmin, pigment epithelium derived factor), member 1): marker via orthology, IEA based on Serpinf1 (Rno)
- shha (sonic hedgehog signaling molecule a): marker via orthology, IEA based on Shh (Rno)
- shhb (sonic hedgehog signaling molecule b): marker via orthology, IEA based on Shh (Rno)
- si:ch211-125e6.11 (si:ch211-125e6.11): marker via orthology, IEA based on Reg3b (Rno)
- si:ch211-125e6.12 (si:ch211-125e6.12): marker via orthology, IEA based on Reg3b (Rno)
- si:ch211-125e6.13 (si:ch211-125e6.13): marker via orthology, IEA based on Reg3b (Rno)
- si:ch211-125e6.14 (si:ch211-125e6.14): marker via orthology, IEA based on Reg3b (Rno)
- si:ch211-125e6.5 (si:ch211-125e6.5): marker via orthology, IEA based on Reg3b (Rno)
- si:dkey-241l7.2 (si:dkey-241l7.2): marker via orthology, IEA based on Reg3b (Rno)
- si:dkey-241l7.3 (si:dkey-241l7.3): marker via orthology, IEA based on Reg3b (Rno)
- si:dkey-241l7.4 (si:dkey-241l7.4): marker via orthology, IEA based on Reg3b (Rno)
- si:dkey-241l7.5 (si:dkey-241l7.5): marker via orthology, IEA based on Reg3b (Rno)
- si:dkey-241l7.6 (si:dkey-241l7.6): marker via orthology, IEA based on Reg3b (Rno)
- smtla (somatolactin alpha): implicated via orthology, IEA based on GH1 (Hsa)
- smtlb (somatolactin beta): implicated via orthology, IEA based on GH1 (Hsa)
- socs1a (suppressor of cytokine signaling 1a): marker via orthology, IEA based on Socs1 (Rno)
- socs1b (suppressor of cytokine signaling 1b): marker via orthology, IEA based on Socs1 (Rno)
- sptbn4a (spectrin, beta, non-erythrocytic 4a): implicated via orthology, IEA based on SPTBN4 (Hsa)
- src (SRC proto-oncogene, non-receptor tyrosine kinase): marker via orthology, IEA based on Src (Rno)
- tgfb1a (transforming growth factor, beta 1a): marker via orthology, IEA based on Tgfb1 (Rno)
- tlr3 (toll-like receptor 3): marker via orthology, IEA based on Tlr3 (Rno)
- tlr4ba (toll-like receptor 4b, duplicate a): marker via orthology, IEA based on Tlr4 (Rno)
- tnfa (tumor necrosis factor a (TNF superfamily, member 2)): marker via orthology, IEA based on Tnf (Rno)
- trpa1a (transient receptor potential cation channel, subfamily A, member 1a): marker via orthology, IEA based on Trpa1 (Rno)
- trpa1b (transient receptor potential cation channel, subfamily A, member 1b): marker via orthology, IEA based on Trpa1 (Rno)
- ttr (transthyretin (prealbumin, amyloidosis type I)): implicated via orthology, IEA based on TTR (Hsa)
- zgc:172053 (zgc:172053): marker via orthology, IEA based on Reg3b (Rno)

Disease: peripheral nervous system disease
A nervous system disease that affects the peripheral nervous system.
Identifier: DOID:574
Synonyms: peripheral nerve disease; peripheral nerve diseases; peripheral nervous system diseases; Peripheral Nervous System Disorders; PNS (peripheral nervous system) diseases; PNS Disease
Parent terms: is a nervous system disease
Child terms with annotated genes: autoimmune disease of peripheral nervous system (82); mitochondrial DNA depletion syndrome 6 (3); Harel-Yoon syndrome (1); leprosy (48); autonomic nervous system disease (41); mononeuropathy (177); peripheral nervous system neoplasm (79); polyneuropathy (75); neuritis (220); radiculopathy (5); nerve compression syndrome (4); neuropathy (1789); Inherited Peripheral Neuropathy (1); Amyloid Neuropathies (6); Congenital Pain Insensitivity (6); diabetic neuropathy (95)
